Organism: Homo sapiens
Source: Harmonizome dataset HMDB Metabolites of Enzymes
Set type: metabolite
Association: protein-metabolite associations by manual literature curation
Measurement: association by literature curation

Genes (39):
B3GALT5, B3GNT5, CD1A, CD1B, CD1C, CD1D, CD1E, CPTP, GBA2, GBGT1, GLTP, GLTPD2, GM2A, GPAA1, LBP, NPC2, PIGA, PIGB, PIGC, PIGF, PIGG, PIGH, PIGK, PIGL, PIGM,
PIGN, PIGO, PIGP, PIGQ, PIGS, PIGT, PIGU, PIGV, PIGW, PIGX, PIGY, PIGZ, PLEKHA8, PLEKHA8P1

Gene list: Ganglioside GT1c (d18:1/18:1(9Z))
Link: http://www.hmdb.ca/metabolites/HMDB12012
